Organism: Caenorhabditis elegans
Source: WormEnrichr library GO Molecular Function 2018
Set type: genes annotated to a Gene Ontology molecular function

Genes (26):
- cdc-50.B (Cell cycle control protein 50A)
- cert-1 (Ceramide transfer protein)
- chat-1 (CDC50 family protein chat-1)
- K08E4.2 (Glycolipid transfer protein domain-containing protein)
- pitp-1 (DDHD domain-containing protein)
- prel-1 (PRELI/MSF1 domain-containing protein)
- prel-3 (PRELI/MSF1 domain-containing protein)
- scrm-1 (Phospholipid scramblase)
- scrm-2 (Phospholipid scramblase)
- scrm-3 (Phospholipid scramblase)
- scrm-4 (Phospholipid scramblase)
- scrm-5 (Phospholipid scramblase)
- scrm-6 (Phospholipid scramblase)
- scrm-7 (Phospholipid scramblase)
- scrm-8 (Phospholipid scramblase)
- tag-296 (Glycolipid transfer protein domain-containing protein)
- tat-1 (Phospholipid-transporting ATPase tat-1)
- tat-2 (Phospholipid-transporting ATPase)
- tat-3 (Phospholipid-transporting ATPase)
- tat-4 (Phospholipid-transporting ATPase)
- tat-5 (Phospholipid-transporting ATPase;putative phospholipid-transporting ATPase tat-5)
- tat-6 (Phospholipid-transporting ATPase)
- W03G11.2 (uncharacterized protein)
- Y54F10AR.1 (Phosphatidylinositol transfer protein N-terminal domain-containing protein)
- Y71G12B.17 (Phosphatidylinositol transfer protein N-terminal domain-containing protein)
- Y82E9BR.14 (Glycolipid transfer protein domain-containing protein)

Gene list: phospholipid transporter activity (GO:0005548)
